Organism: Homo sapiens
Source: Harmonizome dataset Pathway Commons Protein-Protein Interactions
Set type: interacting protein
Association: protein-protein associations from low-throughput or high-throughput protein-protein interaction data
Measurement: association by data aggregation

Genes (2):
GNRHR, MEP1A

Gene list: GNRH1
gonadotropin-releasing hormone 1 (luteinizing-releasing hormone). The protein encoded by this gene is secreted and then cleaved to form the 10 aa luteinizing hormone-releasing hormone (LHRH, also known as gonadoliberin-1), and prolactin release-inhibiting factor (also known as GnRH-associated peptide 1). LHRH stimulates the release of luteinizing and follicle stimulating hormones, which are important for reproduction. Mutation in this gene are associated with hypogonadotropic hypogonadism. Alternatively spliced transcript variants have been described for this gene. [provided by RefSeq, Jul 2012] (NCBI Entrez Gene Database, 2796)
Link: http://www.ncbi.nlm.nih.gov/gene/2796
